Organism: Homo sapiens
Source: Harmonizome dataset DepMap CRISPR Gene Dependency
Set type: cell line
Association: gene-cell line associations by sensitivity of cell line to gene knockdown
Measurement: relative cell proliferation

Genes (1228):
ADCYAP1, OSMR, MISO1, LMBRD2, MAGEB5, PYGB, TTC39B, AMIGO2, DBNDD2, ZFP28, FAM3A, ALDH1A2, PRDM6, COL21A1, ASIC5, FKBP15, PREP, SCRN1, HRH4, ARHGAP44, KCNA6, TSGA13, ABCA6, ART4, RIBC1,
PCDHGB3, PRL, AKT3, PCDHA10, ZC2HC1B, ANKEF1, PLAC1, PCDHB13, KLHL29, XYLB, SLC25A2, PCDHB1, BRMS1L, SOWAHD, OARD1, TXNDC8, ALX1, MRGPRX1, RPGRIP1L, COL10A1, MLLT3, ZNF257, TEX55, ENTPD6, IL21R,
GCK, AKR1E2, HCN4, CST1, CHRM3, ECI2, AKAP13, L1TD1, BTNL3, OTUD6B, NANS, PCDHB11, AHNAK2, SATL1, CMTM7, DDIT4L, DNAAF1, VNN1, HLA-DQA1, RGS22, SELENOM, QRICH2, DNAJC5, SANBR, SCUBE2,
PCDHB10, NBR1, ZNF860, PCDHGB7, KIAA0319L, HRH2, DPP4, ZPLD1, CAP2, SPTLC3, ZNF562, GPLD1, SPATA45, ZFHX3, RXFP1, EIF2A, BTC, ZNF223, CD209, PNLDC1, NEURL1, EXD2, FAM9B, GYS2, TOMM5,
ZNF75D, ARMC3, TIMP1, ZNF20, ANKAR, KPLCE, MROH2B, CALU, APLNR, ARHGAP15, KCNC3, PRMT8, AQP11, NRTN, WASF1, FAM111B, BTBD16, CLEC2D, ZNF614, CNR1, EPGN, HS3ST3A1, DIRAS1, PALM3, AGK,
DRP2, PTK7, PSMD10, TRIM58, NPSR1, PIH1D2, APPL1, ZNF714, EML5, SLC37A1, DNAH3, ZCCHC14, GPR157, E2F5, APOA2, MRNIP, ST14, ANK2, TMEM18, VPS13C, TMED4, DNAH10, GPNMB, FREM2, SULT4A1,
NRROS, INSRR, SFXN2, B3GNT5, AGPAT4, ARAP1, ERI1, SLC6A14, ATG14, IQGAP2, FUT9, VASH2, APOBEC3C, CNMD, HLA-DQB2, STIMATE, LIPF, RNF217, INPP5F, ZNF354C, DNAJC15, SLC6A5, BAZ1A, ZNF600, PCDHB3,
GCHFR, GLT8D2, GPR108, MEST, RECK, MMUT, HPDL, SLC17A3, HMGCLL1, C1orf35, DEF8, GPX6, CNTN6, PRMT6, PRDM8, ITGB7, OBSCN, ARMC2, NOTCH3, CAB39L, DNMT3A, ENPP2, KRTAP13-1, RNF19A, TAFA2,
CST9, PCDHB7, STARD8, B3GNT2, OXCT2, C12orf42, TMC4, ZNF287, DZIP1L, PCDHGA2, ZDHHC14, TLCD5, SLC23A2, MMP10, TMEFF1, ATP2A3, FLVCR1, SMCO3, RPH3A, ZNF618, RSAD2, PKDREJ, GABRB1, PLSCR5, GAL3ST1,
DSG4, PCNX1, SLC28A3, NPBWR1, EXOG, ATP13A5, CCDC60, SMOC2, AKNAD1, ST6GALNAC5, RAB24, TBC1D9B, COL9A2, ABCC11, PAX1, ARL14, LAMC3, ECT2L, TICAM1, ADI1, ACKR2, EDN3, APOH, BARX1, GALNT16,
GAREM1, FAM110C, PDGFD, CASP10, WFIKKN1, ODF1, RAB40C, DCAF8L1, TSGA10, SPINK1, ALS2, BDH1, NKAIN1, SNX2, LDLRAD2, DAPK1, CDKN2AIP, KIF17, GALR1, HLA-DPB1, CD96, GLB1L3, CACNG2, GALNT8, TTBK2,
CHD6, CCL3, PHKB, REC114, TAFA3, CBLB, UNC5C, FAM186B, MYBPC2, CH25H, CBLIF, PRSS58, TTC31, AOX1, PDE7B, ALOX12, MIEF1, KBTBD13, RAP2B, C1orf94, NBEAL2, MUTYH, LAMC1, YLPM1, IMPG1,
SLC35A2, TEX44, ADAD1, AMACR, ZNF30, CHST5, RASGEF1C, SACK1D, SLC2A10, MMP16, ARHGAP5, SERPINH1, GDPD3, MTPN, RLN2, RASEF, DNAH1, ITIH6, SPHKAP, CD2, GPR142, CACNA1E, SLC44A4, MPP4, GH1,
SPESP1, PCDHGA9, PACSIN1, PLCD4, PKD2, NIBAN1, RNF130, CTNND2, PRCP, DLGAP2, PCDHGC3, ANKHD1, TMED1, PLOD2, NAT9, FLT4, NMRK1, CCDC17, CCDC117, HCAR3, SIRPD, TEX2, SPMIP8, ENTREP1, XXYLT1,
PIP5K1B, IQSEC2, PUM2, SH2D1A, NHSL1, CSTA, ADCY2, PCDHGA11, RANBP3L, KCNS3, TANC1, ANTKMT, KRTAP1-1, HBQ1, ZNF362, MYL3, ALKBH3, ADH5, RAPGEF4, JPT1, LRATD2, TMPRSS2, PLA2G15, OTOP2, FAXC,
AGL, SOX2, GNPAT, KTN1, SMKR1, SLC38A11, GPR50, APEH, CABLES1, ZNF485, AMBN, ATP10A, GRIK5, C1QL2, KIAA0825, PFN2, THYN1, APBA1, KIF7, B2M, PPP1R3C, HFM1, ACOT6, MOSPD3, DENND4B,
GPR63, LYRM7, ZNF773, ACAA1, MAP3K6, KRT19, MELTF, MYO1E, HIPK3, TMEM192, KRT37, NTN1, PRKCQ, KCTD18, PAQR8, HOXD12, RAB11FIP5, EPHA3, C1orf115, ITGA2B, ATG4C, NR2F6, GALK1, BAG3, ZSCAN29,
BLOC1S4, GOT1, UGCG, CRACR2A, DNAH12, FNDC3A, TSPAN13, HSD17B13, FBXO46, REEP3, CHKB, CALHM6, PLA2G2E, KLK4, PCDHAC2, PANX2, GSTA5, OTOA, SLC25A32, ZCCHC17, KIF2B, PHF8, GPBP1, KIAA1958, DAZL,
NADK2, FOXL2, BRINP2, ACSS1, NFE2L2, KRTAP21-3, BRS3, ALDH16A1, ZIC3, PCDHGA7, PSEN2, FRMD1, GFPT2, COMMD1, CFAP210, MAPK8, PCDHGB2, TSC22D1, ZNF32, FSBP, ITGB1BP1, TRAF3IP2, TRAM1, DIRAS2, MYOF,
PARK7, LNX1, TSPEAR, KIF24, ZNF747, LRRC17, HPX, LRRN2, PMP2, FBXO41, FAM110B, THAP7, DUS4L, SLC27A3, EDA, TBC1D10B, ZUP1, CEMIP, PPDPFL, PPP1R18, MLPH, AP4S1, ESYT2, SFRP4, CNTN1,
HEATR4, SLC22A3, BLVRA, AVP, RILP, DCAF6, CXCL2, SERPINB10, IL15, GALNT17, FCGR2B, OTUD1, SS18L1, CARD9, PGRMC1, NR4A2, CARMIL2, CCDC157, CCDC126, XAGE5, PSMA8, EXTL1, PGAM5, PAFAH1B2, LDHC,
SLC39A9, TNFSF18, GOLIM4, NOAZFP, LAMP5, AKAP8L, IDH3B, KLRG1, EFNA3, ABL2, MUCL1, CDK5R2, IL36B, SLC61A1, NALCN, UBTD1, TBX6, MNDA, CACNG6, ARMCX5, ZNF71, ASCL3, DCAF4L1, PCDHB14, MPPED2,
RNF13, GRIN2D, CUZD1, ADAMTS13, ADAMTS17, TMBIM6, PCDHA5, OLFM4, PRPSAP1, PATE3, SULF1, ANG, TTC21B, CRISP1, WASF3, UFSP2, SIKE1, HACD2, PHLPP1, ERBB3, C2orf78, PTP4A1, ESYT1, TBC1D8, C22orf15,
ZNF578, MTMR4, PCDHB4, KLHL27, ARSL, SLC31A1, LYPLAL1, SLC16A12, AGA, PLA2G7, ERG28, AKR1C2, ZNF850, UNK, GABRQ, KIF26A, ADAM7, HEXD, CAPSL, FFAR4, KCTD4, ZNF691, SPG11, MUC20, FUT6,
CNBD1, ZNF521, ZDHHC21, C19orf73, ZNF280D, CSMD3, MYL10, SLC5A2, ACAD10, ARHGEF26, PDE11A, POGLUT1, RAB43, CD72, PDE9A, SLC2A5, PGGHG, SIGMAR1, PIM3, COX19, PAG1, SAXO5, CYP19A1, HYI, CLU,
DCAF12, ADTRP, ROBO1, ARID5A, C19orf33, UBE2Q1, UROS, XIRP1, KDM4B, ZNF845, MID2, ST6GALNAC3, PDLIM2, SEMA6D, COMMD4, LCE6A, ADHFE1, EIF4EBP3, SLC15A4, MMP15, KCNJ16, PCDHAC1, C12orf75, SPATA2L, FTHL17,
FAM91A1, POU5F2, TMEM178B, MPEG1, TSPAN31, EDA2R, HOXC9, TNC, LGALS3BP, FSCN2, PTH, APOA5, MYLK, KRTAP20-1, CLMN, HTR1A, CLDN17, EVC2, GRM7, APOC1, DST, PCDHGA5, CAMK2N1, HEXA, ARHGEF18,
ENPP1, N4BP3, TM9SF3, ABHD4, SLC35F3, GAB1, LATS2, RESF1, PTGIS, SULT1B1, ARHGDIB, AMN, CDC42BPA, PIGR, SELENOP, SLC9A2, VPS37D, KCNA3, LBR, DCP1B, POFUT4, FAM161A, GAL, MTCP1, BTBD8,
CHPF, SDHAF3, TKTL2, SLC16A6, PTGES3, ABRACL, NPFFR2, TRAM2, XPNPEP2, BLTP3A, TPRX1, KCNN2, DCHS1, HIBCH, ALKBH7, SGSH, PRR7, CATSPERD, XIRP2, DCAF16, TNFAIP6, RP2, KRTAP19-4, VRK2, LDLR,
TIRAP, ITGB2, CNTFR, KCNQ4, OLIG1, ZNF99, GPR21, TAPT1, B4GALT3, DRAM2, LRRC34, ZFPL1, CTSZ, ERP29, GSDMD, SH2B3, TNNT3, HEY1, JPH1, WRNIP1, HPS5, BOLA3, ZFYVE21, CHMP1B, CELSR1,
MSANTD2, STK10, RHOV, PANK3, KIF12, KCNJ5, GJC2, RHEBL1, RGN, PLBD2, PTGDR, DAAM2, TMC1, ZNF750, LMAN1L, PELI2, UNC13C, TMEM250, APPBP2, PYDC1, CATSPER4, C11orf21, EBF2, GATA6, DNAH6,
NEFH, CLCC1, ZNF559, ANGPTL6, EZH1, TAAR6, RXFP2, PCDHB2, ACTG2, NRG2, MYH11, AMTN, GLMP, IMPA1, ZNF91, PRKD2, RLN1, TK1, NCKIPSD, ERI2, SCARF2, ZC3HC1, WWC2, MGMT, ZNF2,
NRXN1, FAM219A, BRD9, PSME2, MAFG, ATMIN, ADGRV1, CRB2, MKKS, FOXE3, TGM4, GADD45G, ATL1, ZBTB49, RGS10, RAB1A, GXYLT2, EPHA2, ARIH2, APRT, CRISPLD1, ANKRD18A, SLC38A9, ITLN2, DSCAML1,
LCE3C, STXBP4, AP3M2, RAB3A, VSIG10L, PCBD2, SLC27A5, ARSA, OGFOD3, SLC17A4, CCDC63, IREB2, LAMA1, ZNF844, ZNF486, FPGT, TRPV3, TIMP2, RADIL, UPP2, ADGRE1, CEACAM7, AP4E1, ZNF681, LHX5,
RASSF8, DRD2, SYP, ZNF503, PLEKHF2, TRMT2A, CCND3, UMOD, DDX25, KLHL40, ANKS1A, NREP, TNXB, SH3BP5L, JKAMP, STX19, SSTR3, EGFR, PARP1, WNT2, ARL6IP1, ELF1, TNFRSF17, PSG3, ZNF317,
COLEC12, PRODH2, CCNB3, MRC2, NCOR1, SLC10A3, GORASP2, PRKCB, TMEM11, TPH1, S100A14, ITPRIPL1, RHCE, KIF26B, DLL4, TRIM67, LRP4, TTC36, AHSP, SH3RF1, TMEM41B, SPATA31E1, CHKA, ZNF646, SOFU1,
ALS2CL, DLAT, NONO, PTPRS, GLI2, SULF2, ARFGEF1, MTO1, LDOC1, B3GALT1, RAG2, NBPF3, TOMM7, SLC33A1, FASTKD3, SACK1E, CHST2, PIWIL3, KRTAP9-1, UPK1B, NEU3, GPAT2, OPTC, BCO1, GNRH1,
TRABD2A, CUX2, CRTAC1, FAM227B, SLC7A1, NOTO, GLMN, CADM4, VANGL2, STYX, KNCN, ZNF473, PTK2B, OSBPL10, CCNT2, GLYR1, PROB1, DDX28, ZNF324, RGL4, DNPH1, PCGF6, MYADML2, SLC8B1, ERI3,
SRGN, KCNK15, FBXO9, NAV2, FMO2, NDUFA1, LARP1, PRRT4, SLC25A14, MAPKAPK5, LRRC58, RAB11B, CXCR3, SMCHD1, TLR4, FZD8, A1BG, PPP2R2B, CYP21A2, KLF2, LPCAT3, PCDHA4, TBX1, ADAM22, PDZD7,
FBP1, KLF10, SLC29A2, MCTP2, TDRD9, SWT1, C1S, KRT7, TMCO6, RCN3, PATJ, RPS6KA2, CPN1, DCAF4L2, VSIG4, IL1RAP, LIN7B, ZNF318, SNTA1, ICA1L, CERS1, ZNF143, DUS1L, CCDC186, SUSD3,
MIB2, NFU1, LLGL2, SLC3A1, UBALD2, FAF1, IHH, ANKRD50, KRT83, ZCCHC10, SH2D5, PDSS1, NOX3, CASP4, AQP3, UCKL1, CTDSPL, IL18R1, UNC13A, CC2D1B, PSME4, FREM1, SPATA6, GPA33, MOGAT3,
PCDHGA1, BAALC, CSRNP1, NKTR, PRKAB1, ZNF599, PRRC2B, CTSB, NEU2, SLC67A2, SLC6A9, PTPRG, TRPV2, APBB2, TEX13B, HLA-C, NKAPD1, FAM24A, SRI, IVNS1ABP, CREB3L4, ZCCHC4, SEC22C, CYP2A7, ITGB4,
MFGE8, DDX50, ZACN, GPATCH2, SEMG1, NBEA, QTMAN, C1QL3, CTBS, IFFO2, PIGO, ZIC5, SLC11A2, ARNT, SUMF2, PCDHB15, COG7, SEMA7A, SOX21, CPT1A, GPR45, ACTR3B, THEMIS, APOA4, SPATA16,
IVL, EGLN3, PSPH, SLC29A3, B4GALT2, ELOVL3, TFE3, SMOC1, ATP1B4, IRAK2, CXCL8, SFTPA1, CILK1, ZSCAN30, GREM2, SLC25A28, HPS1, PLCB2, NRP1, SNTG2, SIAH2, SLC4A10, FRZB, NHERF4, TRIM15,
COX16, PLEKHM2, SBK2, TMEM89, CCDC40, SGK2, TTC39A, MXD4, CXCL13, CTDSP2, HPF1, TNNC2, ZZEF1, STMN3, FAM43A, LYG2, CBY1, OSR2, ZNF775, RBM45, DTX1, SCGN, HOXB5, NCCRP1, DHRS12,
RASAL3, S100A12, ANGPTL1, TM9SF2, C19orf47, GLRX2, PITHD1, NPHP4, FBXO43, DUSP26, MAP2K6, MRPL40, FRK, WNK4, STOX2, SLITRK4, ZC3H12C, MTMR12, MCF2L, DNAJC5B, ARFGEF3, STYK1, FOLR1, ZNF300, CHRNA2,
INSL4, CA5A, DRC1, CA4, SLC28A1, TDRKH, DRG2, ASB2, STBD1, KLHL21, MAFF, WFDC3, HEPACAM, MUC21, PRDM2, GNMT, NPAS3, NEK8, CLN6, SLC39A11, DBP, ELAVL1, FAM13A, ARSG, GRM8,
PPP1R14D, LPAR6, TGM3, SQSTM1, TUFM, GPC2, PGC, TP53BP1, DNAI7, ACSM3, SPATA24, KRTAP17-1, IBA57, TMEM125, ATG2B, SLC66A2, PINK1, SLCO5A1, SULT2A1, PHTF1, LZTS3, MYBPHL, RTN4R, TMEM184C, PRKAG2,
ENPP6, PTRH2, MTMR3, STAG2, KCNK10, CFAP206, DCX, ZFP3, SVEP1, YBX3, SAAL1, TPK1, ZNF865, GPR158, PRR12, UGT3A1, ZNF879, TMEM109, ELAPOR1, SLC4A5, SEMA3F, JMJD6, MIOX, CD3D, PRTFDC1,
MZB1, DYRK2, MRPS30

Gene set: LC1SQ
Lung Squamous Cell Carcinoma cell line (Cancer Dependency Map)
Link: https://depmap.org/portal/cell_line/ACH-002156
